Organism: Mus musculus
Source: Alliance of Genome Resources curated wild-type expression
Aspect: anatomical structure
Further genes annotated only to more specific terms: 3714

Genes expressed here (74):
- Abcg2 (ATP binding cassette subfamily G member 2 (Junior blood group)): (TS24, immunohistochemistry) PMID:21073982; (TS27, immunohistochemistry) PMID:21073982; 2 more
- Ambn (ameloblastin): (TS28, northern) PMID:10675334
- Amelx (amelogenin, X-linked): (TS28, northern) PMID:10675334
- Axin1 (axin 1): (TS22, RNA in situ) PMID:15042511
- Bgn (biglycan): (TS25, immunohistochemistry) PMID:22355375
- Bmp2 (bone morphogenetic protein 2): (TS23, RNA in situ) PMID:18424784
- Cacna1d (calcium channel, voltage-dependent, L type, alpha 1D subunit): (TS22, RNA in situ) PMID:19959638; (TS24, RNA in situ) PMID:19959638; 1 more
- Cdc42 (cell division cycle 42): (TS27, immunohistochemistry) PMID:29684584
- Col1a1 (collagen, type I, alpha 1): (TS26, RNA in situ) PMID:10473125
- Col2a1 (collagen, type II, alpha 1): (TS21, RNA in situ) PMID:9119111; (TS24, RNA in situ) PMID:9119111; 5 more
- Crabp2 (cellular retinoic acid binding protein II): (TS21, northern) PMID:2166951
- Dcn (decorin): (TS25, immunohistochemistry) PMID:22355375
- Dmp1 (dentin matrix protein 1): (TS27, knock-in reporter) PMID:14514755; (TS26, immunohistochemistry) PMID:19001636; 1 more
- Enpp2 (ectonucleotide pyrophosphatase/phosphodiesterase 2): (TS22, RNA in situ) PMID:10473125
- Etv1 (ets variant 1): (TS23, RNA in situ) PMID:9285689
- Etv4 (ets variant 4): (TS23, RNA in situ) PMID:9285689
- Etv5 (ets variant 5): (TS23, RNA in situ) PMID:9285689
- Eya1 (EYA transcriptional coactivator and phosphatase 1): (TS20, RNA in situ) PMID:9006082
- Eya2 (EYA transcriptional coactivator and phosphatase 2): (TS20, RNA in situ) PMID:9006082
- Fam20c (FAM20C, golgi associated secretory pathway kinase): (TS27, RNA in situ) PMID:17924334
- Fgf4 (fibroblast growth factor 4): (TS20, immunohistochemistry) PMID:28806497
- Foxa3 (forkhead box A3): (TS21, RNA in situ) PMID:8187630
- Foxl1 (forkhead box L1): (TS20, RNA in situ) PMID:8674414
- Frg1 (FSHD region gene 1): (TS22, immunohistochemistry) PMID:27234941
- Hand2 (heart and neural crest derivatives expressed 2): (TS23, RNA in situ) PMID:27783597
- Hand2os1 (Hand2, opposite strand 1): (TS23, RNA in situ) PMID:27783597
- Hspa5 (heat shock protein family A (Hsp70) member 5): (TS28, immunohistochemistry) PMID:21239500; (TS27, immunohistochemistry) PMID:21239500
- Hspg2 (perlecan (heparan sulfate proteoglycan 2)): (TS27, immunohistochemistry) PMID:9337134
- Ibsp (integrin binding sialoprotein): (TS27, RNA in situ) PMID:15261838; (TS28, RNA in situ) PMID:19587158; 1 more
- Id1 (inhibitor of DNA binding 1, HLH protein): (TS20, RNA in situ) PMID:8922523
- Id2 (inhibitor of DNA binding 2): (TS20, RNA in situ) PMID:8922523
- Id3 (inhibitor of DNA binding 3): (TS20, RNA in situ) PMID:8922523
- Inhba (inhibin beta-A): (TS28, RNA in situ) PMID:19587158
- Kazald1 (Kazal-type serine peptidase inhibitor domain 1): (TS27, RNA in situ) PMID:15261838; (TS28, RNA in situ) PMID:15261838
- Lgr5 (leucine rich repeat containing G protein coupled receptor 5): (TS21, RNA in situ) PMID:24616052
- Lgr6 (leucine-rich repeat-containing G protein-coupled receptor 6): (TS21, RNA in situ) PMID:24616052
- Lhx8 (LIM homeobox protein 8): (TS27, RNA in situ) PMID:8929991
- Mir130a (microRNA 130a): (TS20, RNA in situ) PMID:27471470
- Mmp9 (matrix metallopeptidase 9): (TS22, RNA in situ) PMID:8132709
- Msx1 (msh homeobox 1): (TS27, RNA in situ) PMID:16157866
- Msx1os (msh homeobox 1 opposite strand): (TS27, RNA in situ) PMID:16157866
- Mthfd1l (methylenetetrahydrofolate dehydrogenase (NADP+ dependent) 1-like): (TS20, RNA in situ) PMID:19948730; (TS21, RNA in situ) PMID:19948730
- Musk (muscle, skeletal, receptor tyrosine kinase): (TS20, RNA in situ) PMID:8892231
- Myod1 (myogenic differentiation 1): (TS20, immunohistochemistry) PMID:10794165
- Npnt (nephronectin): (TS23, immunohistochemistry) PMID:19944102; (TS23, RNA in situ) PMID:19944102
- Nr2c1 (nuclear receptor subfamily 2, group C, member 1): (TS25, immunohistochemistry) PMID:26712358
- Nsd2 (nuclear receptor binding SET domain protein 2): (TS21, RNA in situ) PMID:9618163
- Ociad1 (OCIA domain containing 1): (TS21, immunohistochemistry) PMID:12889067
- Omd (osteomodulin): (TS25, immunohistochemistry) PMID:22355375
- Pitx2 (paired-like homeodomain transcription factor 2): (TS22, RNA in situ) PMID:24616052; (TS21, RNA in situ) PMID:24616052
- Postn (periostin, osteoblast specific factor): (TS25, immunohistochemistry) PMID:15386274
- Ppm1g (protein phosphatase 1G (formerly 2C), magnesium-dependent, gamma isoform): (TS20, knock-in reporter) PMID:23723158
- Rarg (retinoic acid receptor, gamma): (TS21, RNase protection) PMID:2157970
- Rb1 (RB transcriptional corepressor 1): (TS27, RNA in situ) PMID:22300525; (TS20, RNA in situ) PMID:22300525
- Rspo1 (R-spondin 1): (TS21, RNA in situ) PMID:24616052
- Rspo2 (R-spondin 2): (TS20, RNA in situ) PMID:24616052; (TS21, RNA in situ) PMID:24616052
- Rspo3 (R-spondin 3): (TS21, RNA in situ) PMID:24616052
- Rspo4 (R-spondin 4): (TS21, RNA in situ) PMID:24616052
- Runx1 (runt related transcription factor 1): (TS27, knock-in reporter) PMID:12811823
- Runx2 (runt related transcription factor 2): (TS27, RNA in situ) PMID:22300525; (TS20, RNA in situ) PMID:22300525
- S100a4 (S100 calcium binding protein A4): (TS20, RNA in situ) PMID:7615639
- Sfrp4 (secreted frizzled-related protein 4): (TS22, RNA in situ) PMID:9739103
- Shh (sonic hedgehog signaling molecule): (TS20, RNA in situ) PMID:22300525
- Six1 (sine oculis-related homeobox 1): (TS26, knock-in reporter) PMID:12834866
- Smarca4 (SWI/SNF related, matrix associated, actin dependent regulator of chromatin, subfamily a, member 4): (TS23, RNA in situ) PMID:7904967
- Sox9 (SRY (sex determining region Y)-box 9): (TS24, RNA in situ) PMID:9119111; (TS21, RNA in situ) PMID:9119111; 3 more
- Spred2 (sprouty-related EVH1 domain containing 2): (TS21, knock-in reporter) PMID:20882678
- Sufu (SUFU negative regulator of hedgehog signaling): (TS20, RNA in situ) PMID:10920228
- Tnnt1 (troponin T1, skeletal, slow): (TS20, RNA in situ) PMID:11331973
- Tspo2 (translocator protein 2): (TS28, RNA in situ) PMID:19729679
- Tuft1 (tuftelin 1): (TS28, northern) PMID:10675334
- Twist2 (twist basic helix-loop-helix transcription factor 2): (TS24, RNA in situ) PMID:7589808
- Wnt2b (wingless-type MMTV integration siteWNT): (TS20, RNA in situ) PMID:11507767
- Zeb2 (zinc finger E-box binding homeobox 2): (TS22, RNA in situ) PMID:16957952

Structure: jaw
Identifier: EMAPA:32905
Parent terms: part of oral region
Child terms with annotated genes: lower jaw (2094); upper jaw (2337); alveolar sulcus (18); incisor (1413); molar (1130); jaw epithelium (567); tooth (2760); jaw mesenchyme (305); alveolar process (35); jaw skeleton (898); tooth bud (141); gubernaculum dentis (2)
